Organism: Mus musculus
Source: singleCellBase
Tissue: Skin

Markers, PMID 32433953 (1):
Lyve1

Cell type: Endo lymo, Skin
Papers: Single-Cell RNA Sequencing Reveals a Dynamic Stromal Niche That Supports Tumor Growth
